Organism: Rattus norvegicus
Source: Gene Ontology annotations
Aspect: molecular function
Evidence codes: IDA direct assay; IEA electronic annotation; ISO sequence orthology

Genes annotated directly (2):
- Ache (acetylcholinesterase): enables, IEA; ISO
- Bche (butyrylcholinesterase): enables, IDA PMID:1133098; IDA PMID:126256; IDA PMID:16519684; IEA; 1 more

GO term: cholinesterase activity
Catalysis of the reaction: an acylcholine + H2O = choline + a carboxylic acid anion.
Identifier: GO:0004104
Parent terms: is a carboxylic ester hydrolase activity
Child terms with annotated genes: acetylcholinesterase activity (2)
